# hypertrichotic osteochondrodysplasia Cantu type

Organism: Mus musculus
Source: Rat Genome Database disease ontology annotations
Evidence codes: IAGP association of genotype and phenotype; ISO sequence orthology

An osteochondrodysplasia that is characterized by congenital hypertrichosis, neonatal macrosomia, and cardiomegaly.

Genes annotated directly (2):
- Abcc9 (ATP-binding cassette, sub-family C member 9): IAGP from MouseDO; ISO from OMIM; ISO from ClinVar PMID:16199547; 1 more
- Kcnj8 (potassium inwardly-rectifying channel, subfamily J, member 8): IAGP from MouseDO; ISO from CTD PMID:28842488

Identifier: DOID:0060569
Synonyms: Cantu syndrome; hypertrichosis-osteochondrodysplasia-cardiomegaly syndrome; hypertrichotic osteochondrodysplasia
Parent terms: is a osteochondrodysplasia; is a hypertrichosis; is a Cardiomegaly
